microRNA set: P00010 B cell activation
Species: Homo sapiens
Database: miEAA, miRWalk Pathways mature

microRNAs (103):
hsa-miR-200a-3p, hsa-miR-143-3p, hsa-miR-140-3p, hsa-miR-96-5p, hsa-miR-92b-3p, hsa-miR-20a-5p, hsa-miR-520b-3p, hsa-miR-93-3p, hsa-miR-598-3p, hsa-miR-28-5p, hsa-miR-33a-5p, hsa-miR-221-3p, hsa-miR-10b-5p, hsa-miR-23b-3p, hsa-miR-139-5p, hsa-miR-92a-3p, hsa-miR-652-3p, hsa-miR-9-5p, hsa-miR-128-3p, hsa-let-7c-5p, hsa-miR-218-5p, hsa-miR-484, hsa-miR-29b-3p, hsa-miR-181d-5p, hsa-miR-615-3p,
hsa-miR-155-5p, hsa-miR-149-5p, hsa-miR-223-3p, hsa-miR-151a-3p, hsa-miR-181a-5p, hsa-miR-1-3p, hsa-miR-433-3p, hsa-miR-101-3p, hsa-miR-423-3p, hsa-miR-30c-2-3p, hsa-miR-342-3p, hsa-miR-106b-5p, hsa-miR-214-3p, hsa-miR-324-3p, hsa-miR-877-3p, hsa-miR-32-5p, hsa-miR-324-5p, hsa-miR-320b, hsa-miR-124-3p, hsa-miR-935, hsa-let-7a-5p, hsa-miR-16-5p, hsa-miR-194-5p, hsa-miR-125a-5p, hsa-miR-378a-3p,
hsa-miR-17-5p, hsa-miR-29c-3p, hsa-miR-21-5p, hsa-miR-199a-3p, hsa-miR-421, hsa-miR-215-5p, hsa-miR-483-5p, hsa-miR-340-5p, hsa-miR-423-5p, hsa-miR-30c-5p, hsa-miR-24-3p, hsa-miR-145-5p, hsa-miR-15a-5p, hsa-miR-199a-5p, hsa-miR-346, hsa-miR-125b-5p, hsa-miR-93-5p, hsa-miR-34a-5p, hsa-miR-766-3p, hsa-miR-186-5p, hsa-miR-132-3p, hsa-miR-148b-3p, hsa-let-7b-5p, hsa-miR-100-5p, hsa-miR-142-3p,
hsa-miR-1226-3p, hsa-miR-7-5p, hsa-miR-184, hsa-miR-27b-3p, hsa-miR-30a-5p, hsa-miR-192-5p, hsa-miR-26b-5p, hsa-miR-15b-5p, hsa-miR-122-5p, hsa-miR-424-5p, hsa-miR-769-5p, hsa-miR-30e-3p, hsa-miR-331-3p, hsa-miR-497-5p, hsa-miR-26a-5p, hsa-miR-196a-5p, hsa-miR-877-5p, hsa-miR-335-5p, hsa-miR-222-3p, hsa-miR-361-3p, hsa-miR-193b-3p, hsa-miR-141-3p, hsa-miR-320a-3p, hsa-miR-195-5p, hsa-miR-98-5p,
hsa-miR-99b-3p, hsa-miR-200c-3p, hsa-miR-10a-5p
